ASAP complex
Caenorhabditis elegans, Gene Ontology annotations

A protein complex involved in regulation of mRNA processing and apoptosis. It binds to RNA in a sequence-independent manner and is recruited to the EJC prior to or during the splicing process. In humans the core proteins are RNPS1, SAP18 and ACIN1.

Identifier: GO:0061574
Parent terms: is a protein-containing complex
Aspect: cellular component
Evidence codes: IBA biological aspect of ancestor

Genes annotated directly (2):
- acin-1 (SAP domain-containing protein): part of, IBA
- rnp-5 (RRM domain-containing protein): part of, IBA
